Organism: Homo sapiens
Source: Gene Ontology annotations
Aspect: biological process
Evidence codes: IBA biological aspect of ancestor; IDA direct assay; IEA electronic annotation; IMP mutant phenotype; ISS sequence or structural similarity

Genes annotated directly (17):
- ABCA1 (ATP binding cassette subfamily A member 1): involved in, IMP PMID:16702602
- ABCA3 (ATP binding cassette subfamily A member 3): involved in, IEA
- ABCB11 (ATP binding cassette subfamily B member 11): involved in, ISS; IEA
- ABCG1 (ATP binding cassette subfamily G member 1): involved in, IMP PMID:16702602
- ANGPTL3 (angiopoietin like 3): involved in, IDA PMID:17110602; IBA; IEA
- APOA1 (apolipoprotein A1): involved in, IDA PMID:21571275
- CETP (cholesteryl ester transfer protein): involved in, IDA PMID:2833496; IBA
- FABP3 (fatty acid binding protein 3): involved in, ISS (occurs in brain); IEA
- HNF4A (hepatocyte nuclear factor 4 alpha): involved in, ISS; IEA
- LIPG (lipase G, endothelial type): involved in, IMP PMID:19136670
- OSBPL10 (oxysterol binding protein like 10): involved in, IDA PMID:36853333; IEA
- OSBPL11 (oxysterol binding protein like 11): involved in, IDA PMID:36071159; IEA
- OSBPL9 (oxysterol binding protein like 9): involved in, IDA PMID:36071159; IDA PMID:36853333; IEA
- RCN3 (reticulocalbin 3): involved in, ISS; IEA
- SLC25A46 (solute carrier family 25 member 46): involved in, IMP PMID:27390132
- TLCD1 (TLC domain containing 1): involved in, IMP PMID:30509349; IBA
- TLCD2 (TLC domain containing 2): involved in, IMP PMID:30509349; IBA

Complexes and other annotated entities (1):
- OSBPL9 (oxysterol binding protein like 9): involved in, IDA PMID:36071159; IDA PMID:36853333; IEA

GO term: phospholipid homeostasis
Any process involved in the maintenance of an internal steady state of phospholipid within an organism or cell.
Identifier: GO:0055091
Parent terms: is a lipid homeostasis
